Organism: Mus musculus
Source: Enrichr library MGI Mammalian Phenotype Level 4 2024
Set type: genes associated with a phenotype
Resource: http://www.informatics.jax.org/

Genes (21):
- Ptgs2 (prostaglandin-endoperoxide synthase 2)
- Prickle1 (prickle planar cell polarity protein 1)
- Mocs2 (molybdenum cofactor synthesis 2)
- Dchs1 (dachsous cadherin related 1)
- Rhcg (Rh family C glycoprotein)
- Stag1 (STAG1 cohesin complex component)
- Gpc3 (glypican 3)
- Mmp17 (matrix metallopeptidase 17)
- Fryl (FRY like transcription coactivator)
- Wnt9b (WNT family member 9B)
- Ret (ret proto-oncogene)
- Pkd1 (polycystin 1, transient receptor potential channel interacting)
- Igf2bp1 (insulin-like growth factor 2 mRNA binding protein 1)
- Wdpcp (WD repeat containing planar cell polarity effector)
- Dlg5 (discs large MAGUK scaffold protein 5)
- Fat4 (FAT atypical cadherin 4)
- Mocos (molybdenum cofactor sulfurase)
- Itga3 (integrin alpha 3)
- Col4a1 (collagen, type IV, alpha 1)
- Akap11 (A kinase anchor protein 11)
- Kl (klotho)

Gene list: Abnormal Kidney Collecting Duct Morphology MP:0004754
